Proline rich proteins (PRB, PRH)
Homo sapiens, HGNC gene groups

Proline-rich proteins (PRPs) is a class of intrinsically unstructured proteins (IUP) containing several repeats of a short proline-rich sequence. Many tannin -consuming animals secrete a tannin-binding protein ( mucin ) in their saliva. Tannin-binding capacity of salivary mucin is directly related to its proline content. Advantages in using salivary proline-rich proteins (PRPs) to inactivate tannins are:  PRPs inactivate tannins to a greater extent than do dietary proteins; this results in reduced fecal nitrogen losses, PRPs contain non specific nitrogen and nonessential amino acids; this makes them more convenient for an animal to exploit rather than using up valuable dietary protein.   An example of this class of protein is IB5, a human parotid salivary protein known to bind with polyphenols (binding responsible for the astringency mouth feel). References: PMID:23352445.

Identifier: HGNC group 972

Members (6):
- PRB1 (proline rich protein BstNI subfamily 1)
- PRB2 (proline rich protein BstNI subfamily 2)
- PRB3 (proline rich protein BstNI subfamily 3)
- PRB4 (proline rich protein BstNI subfamily 4)
- PRH1 (proline rich protein HaeIII subfamily 1)
- PRH2 (proline rich protein HaeIII subfamily 2)
